MZF1 (myeloid zinc finger 1)
Homo sapiens, TransmiR v3, ChIP-seq

Level 1: binding at a predicted promoter (12):
- hsa-mir-6132
- hsa-mir-10a
- hsa-mir-6506
- hsa-mir-10522
- hsa-mir-4740
- hsa-mir-484
- hsa-mir-3135a
- hsa-mir-4451
- hsa-mir-582
- hsa-mir-6730
- hsa-mir-4781
- hsa-mir-12136

Level 2: binding at a promoter supported by high-throughput data (3):
hsa-mir-3679 hsa-mir-6807 hsa-mir-7157
